microRNA set: ZNHIT3
Species: Homo sapiens
Database: miEAA, NPInter precursor

microRNAs (2):
hsa-mir-421, hsa-mir-6838
